MP_LIVER_FAILURE
Mus musculus, MSigDB 2026.2.Mm, Mammalian Phenotype Ontology

cessation of function of this bile-secreting exocrine gland, which is important for detoxification; for fat, carbohydrate, and protein metabolism; and for glycogen storage

Exact source: MP:0003326

Members (8):
- Faim (Fas apoptotic inhibitory molecule)
- Hmox1 (heme oxygenase 1)
- Ccr5 (C-C motif chemokine receptor 5)
- Unc93b1 (unc-93 homolog B1, TLR signaling regulator)
- Cebpa (CCAAT/enhancer binding protein alpha)
- Il6 (interleukin 6)
- Relb (Relb proto-oncogene, NFKB subunit)
- Fah (fumarylacetoacetate hydrolase)
